Phenotype: Decreased circulating parathyroid hormone level
Species: Homo sapiens
Database: Human Phenotype Ontology gene annotations
Description: An abnormally decreased concentration of parathyroid hormone.
Identifier: HP:0031817
Synonyms: Decreased circulating PTH level; Decreased serum parathyroid hormone; Decreased serum parathyroid hormone level; Decreased serum PTH
Parent terms: is a Abnormal circulating calcium-phosphate regulating hormone concentration

Genes with this phenotype in their diseases (9):
- SLC34A3 (solute carrier family 34 member 3): Hereditary hypophosphatemic rickets with hypercalciuria (ORPHA:157215, very frequent); hereditary hypophosphatemic rickets with hypercalciuria (OMIM:241530, 3/4)
- TBCE (tubulin folding cofactor E): hypoparathyroidism-retardation-dysmorphism syndrome (OMIM:241410, 1/1)
- TBX1 (T-box transcription factor 1): DiGeorge syndrome (OMIM:188400)
- CYP24A1 (cytochrome P450 family 24 subfamily A member 1): hypercalcemia, infantile, 1 (OMIM:143880, 5/5)
- CASR (calcium sensing receptor): autosomal dominant hypocalcemia 1 (OMIM:601198, 2/7)
- GCM2 (GCM transcription factor 2): hypoparathyroidism, familial isolated, 2 (OMIM:618883, 4/4)
- AIRE (autoimmune regulator): autoimmune polyendocrine syndrome type 1 (OMIM:240300, 23/23)
- SLC34A1 (solute carrier family 34 member 1): Hereditary hypophosphatemic rickets with hypercalciuria (ORPHA:157215, very frequent)
- PTH (parathyroid hormone): hypoparathyroidism, familial isolated 1 (OMIM:146200, 2/2)

Genes in whose patients this phenotype was looked for and not seen (2):
- LRP6 (LDL receptor related protein 6): autosomal dominant osteopetrosis 4 (OMIM:621449, 0/3)
- SAMD9 (sterile alpha motif domain containing 9): normophosphatemic familial tumoral calcinosis (OMIM:610455, 0/8)
